protein polyglutamylation
Drosophila melanogaster, Gene Ontology annotations

The addition of one or more alpha-linked glutamyl units to the gamma carboxyl group of peptidyl-glutamic acid.

Identifier: GO:0018095
Parent terms: is a peptidyl-glutamic acid modification
Aspect: biological process
Evidence codes: ISS sequence or structural similarity

Genes annotated directly (1):
- Ttc30 (Tetratricopeptide repeat domain 30): involved in, ISS
